Kinase: MYLK (myosin light chain kinase)
Species: Homo sapiens
Database: KEA3, HIPPIE library
Content: binding partners from HIPPIE

Interacting proteins (34):
- MYL12A (myosin light chain 12A)
- ALK (ALK receptor tyrosine kinase)
- HNRNPAB (heterogeneous nuclear ribonucleoprotein A/B)
- PPP1CB (protein phosphatase 1 catalytic subunit beta)
- CAMK2G (calcium/calmodulin dependent protein kinase II gamma)
- MYO19 (myosin XIX)
- MLC1 (modulator of VRAC current 1)
- CTTN (cortactin)
- PAK3 (p21 (RAC1) activated kinase 3)
- PAK1 (p21 (RAC1) activated kinase 1)
- CAMK2D (calcium/calmodulin dependent protein kinase II delta)
- PRKD2 (protein kinase D2)
- ACTA1 (actin alpha 1, skeletal muscle)
- TP53 (tumor protein p53)
- CALML3 (calmodulin like 3)
- PRKG2 (protein kinase cGMP-dependent 2)
- HSPB1 (heat shock protein family B (small) member 1)
- ACTC1 (actin alpha cardiac muscle 1)
- JUN (Jun proto-oncogene, AP-1 transcription factor subunit)
- SRC (SRC proto-oncogene, non-receptor tyrosine kinase)
- PPP1R12A (protein phosphatase 1 regulatory subunit 12A)
- MYH9 (myosin heavy chain 9)
- MAPK3 (mitogen-activated protein kinase 3)
- PAK2 (p21 (RAC1) activated kinase 2)
- PROC (protein C, inactivator of coagulation factors Va and VIIIa)
- PIK3R1 (phosphoinositide-3-kinase regulatory subunit 1)
- ANLN (anillin, actin binding protein)
- GOPC (golgi associated PDZ and coiled-coil motif containing)
- GRB2 (growth factor receptor bound protein 2)
- PICALM (phosphatidylinositol binding clathrin assembly protein)
- NCK1 (NCK adaptor protein 1)
- PRKCA (protein kinase C alpha)
- PAK6 (p21 (RAC1) activated kinase 6)
- FLNB (filamin B)
